Organism: Homo sapiens
Source: Enrichr library Jensen TISSUES
Set type: genes or proteins expressed in a tissue or cell type
Resource: http://tissues.jensenlab.org/

Genes (18):
DCAF4L2, DOCK3, EPHB1, ISL2, MOG, NEFH, OCM, POU4F3, RBPMS, ROBO2, RTN4, SLIT1, SLIT3, SNORA23, SRBD1, TMEM126A, WDR36, ZIC2

Gene list: Retinal_ganglion_cell
